Organism: Caenorhabditis elegans
Source: Gene Ontology annotations
Aspect: molecular function
Further genes annotated only to more specific terms: 1021
Evidence codes: IBA biological aspect of ancestor; IEA electronic annotation; ISS sequence or structural similarity; TAS traceable author statement

Genes annotated directly (5):
- egg-1: enables, ISS PMID:16360684
- egg-2: enables, ISS PMID:16360684
- gfrl-1 (GDNF/GAS1 domain-containing protein): enables, IEA; IBA
- mig-21 (Abnormal cell migration protein 21): enables, ISS PMID:22074987
- tra-2 (Sex-determining transformer protein 2): enables, TAS PMID:1498366

Genes annotated directly: enables, IEA (24):
dop-4, ser-3, C24A8.6, dop-1, ser-2, T14B4.3, glr-5, dop-6, glr-2, lite-1, dop-3, gab-1, glr-1, ser-5, glr-3, dop-2, glr-6, tyra-2, dop-5, nmr-2, glr-7, vha-20, gur-3, octr-1

Genes annotated directly: enables, IBA (9):
tol-1, K11C4.2, paqr-1, nlg-1, sma-10, ina-1, pat-2, W08F4.3, paqr-2

GO term: signaling receptor activity
Receiving a signal and transmitting it in the cell to initiate a change in cell activity. A signal is a physical entity or change in state that is used to transfer information in order to trigger a response.
Identifier: GO:0038023
Synonyms: receptor activity involved in signal transduction; signalling receptor activity
Parent terms: is a molecular transducer activity
Child terms with annotated genes: peptide receptor activity (232); nuclear receptor activity (64); transmembrane signaling receptor activity (935); photoreceptor activity (6); coreceptor activity (2); protein-hormone receptor activity (2); neurotransmitter receptor activity (66); pattern recognition receptor activity (19); immune receptor activity (2)
